neurotransmitter transport
Canis lupus familiaris, Gene Ontology annotations

The directed movement of a neurotransmitter into, out of or within a cell, or between cells, by means of some agent such as a transporter or pore. Neurotransmitters are any chemical substance that is capable of transmitting (or inhibiting the transmission of) a nerve impulse from a neuron to another cell.

Identifier: GO:0006836
Parent terms: is a transport
Child terms with annotated genes: neurotransmitter uptake (17); neurotransmitter secretion (51); neurotransmitter loading into synaptic vesicle (7)
Aspect: biological process
Evidence codes: IEA electronic annotation

Genes annotated directly: involved in, IEA (24):
CPLX1, CPLX2, CPLX3, CPLX4, SLC18A1, SLC18A2, SLC18A3, SLC22A1, SLC22A2, SLC22A3, SLC29A1, SLC29A2, SLC29A3, SLC29A4, SLC6A1, SLC6A11, SLC6A12, SLC6A13, SLC6A2, SLC6A3, SLC6A4, SLC6A6, SLC6A8, SLC6A9

Further genes annotated to more specific terms (55):
- RIMS2 (regulating synaptic membrane exocytosis 2)
- SNCA (synuclein alpha)
- LIN7B (lin-7 homolog B, crumbs cell polarity complex component)
- PPFIA3 (PTPRF interacting protein alpha 3)
- STX1B (syntaxin 1B)
- LIN7A (lin-7 homolog A, crumbs cell polarity complex component)
- SYN3 (synapsin III)
- LIN7C (lin-7 homolog C, crumbs cell polarity complex component)
- SYN1 (synapsin I)
- SNAP25 (synaptosome associated protein 25)
- SNAP23 (synaptosome associated protein 23)
- SNAPIN (SNAP associated protein)
- UNC13C (unc-13 homolog C)
- OTOF (otoferlin)
- SYN2 (synapsin II)
- SLC17A8 (solute carrier family 17 member 8)
- SYT7 (synaptotagmin 7)
- SLC17A5 (solute carrier family 17 member 5)
- RPH3AL (rabphilin 3A like (without C2 domains))
- STXBP3 (syntaxin binding protein 3)
- RIMS1 (regulating synaptic membrane exocytosis 1)
- SYT12 (synaptotagmin 12)
- SYT11 (synaptotagmin 11)
- A0A8I3RTL1
- NAPA (NSF attachment protein alpha)
- SLC1A7 (solute carrier family 1 member 7)
- CADPS (calcium dependent secretion activator)
- STX11 (syntaxin 11)
- SLC32A1 (solute carrier family 32 member 1)
- SYT13 (synaptotagmin 13)
- SLC17A6 (solute carrier family 17 member 6)
- RIMS3 (regulating synaptic membrane exocytosis 3)
- SYT1 (synaptotagmin 1)
- DOC2A (double C2 domain alpha)
- CADPS2 (calcium dependent secretion activator 2)
- UNC13A (unc-13 homolog A)
- SYT5 (synaptotagmin 5)
- SV2A (synaptic vesicle glycoprotein 2A)
- STX2 (syntaxin 2)
- SYT4 (synaptotagmin 4)
- RIMS4 (regulating synaptic membrane exocytosis 4)
- SYT8 (synaptotagmin 8)
- UNC13B (unc-13 homolog B)
- RAB3A (RAB3A, member RAS oncogene family)
- A0A8I3NAH0
- SLC17A7 (solute carrier family 17 member 7)
- STXBP2 (syntaxin binding protein 2)
- SNAP47 (synaptosome associated protein 47)
- SLC1A6 (solute carrier family 1 member 6)
- RPH3A (rabphilin 3A)
- SYT2 (synaptotagmin 2)
- SNAP29 (synaptosome associated protein 29)
- STX19 (syntaxin 19)
- SLC18B1 (solute carrier family 18 member B1)
- DOC2B (double C2 domain beta)
